# Fanconi anemia complementation group V

Organism: Rattus norvegicus
Source: Rat Genome Database disease ontology annotations
Evidence codes: ISO sequence orthology

A Fanconi anemia that has material basis in homozygous mutation in the MAD2L2 gene on chromosome 1p36.

Genes annotated directly (1):
- Mad2l2 (mitotic arrest deficient 2 like 2): ISO from OMIM; ISO from ClinVar PMID:25741868

Identifier: DOID:0111080
Synonyms: Fanconi anemia of complementation group V; FANCV; MAD2L2-RELATED CONDITION
Parent terms: is a autosomal recessive disease; is a Fanconi anemia
